microRNA set: NONHSAG018902
Species: Homo sapiens
Database: miEAA, NPInter mature

microRNAs (1):
hsa-miR-362-5p
